ZBTB4
Homo sapiens, miEAA, NPInter mature

microRNAs (117):
- hsa-miR-301a-3p
- hsa-miR-93-3p
- hsa-miR-934
- hsa-miR-556-3p
- hsa-miR-19b-1-5p
- hsa-miR-4265
- hsa-miR-302b-3p
- hsa-miR-301b-3p
- hsa-miR-613
- hsa-miR-599
- hsa-miR-3123
- hsa-miR-3158-3p
- hsa-miR-4296
- hsa-miR-527
- hsa-miR-454-3p
- hsa-miR-4328
- hsa-miR-373-3p
- hsa-miR-548t-5p
- hsa-miR-532-3p
- hsa-miR-331-3p
- hsa-miR-199b-3p
- hsa-miR-526b-3p
- hsa-miR-519b-3p
- hsa-miR-1202
- hsa-miR-519d-3p
- hsa-miR-10a-3p
- hsa-miR-27a-3p
- hsa-miR-29b-2-5p
- hsa-miR-302a-3p
- hsa-miR-1245a
- hsa-miR-510-5p
- hsa-miR-616-3p
- hsa-miR-582-3p
- hsa-miR-652-3p
- hsa-miR-2054
- hsa-miR-181d-5p
- hsa-miR-1911-3p
- hsa-miR-147a
- hsa-miR-150-3p
- hsa-miR-629-3p
- hsa-miR-507
- hsa-miR-3148
- hsa-miR-519a-3p
- hsa-miR-198
- hsa-miR-4322
- hsa-miR-223-3p
- hsa-miR-20b-3p
- hsa-miR-1299
- hsa-miR-3192-5p
- hsa-miR-4280
- hsa-miR-143-3p
- hsa-miR-181b-3p
- hsa-miR-26a-2-3p
- hsa-miR-921
- hsa-miR-299-3p
- hsa-miR-129-2-3p
- hsa-miR-450b-3p
- hsa-miR-668-3p
- hsa-miR-302e
- hsa-miR-1-3p
- hsa-miR-30d-3p
- hsa-miR-181c-3p
- hsa-miR-4313
- hsa-miR-557
- hsa-miR-2116-3p
- hsa-miR-509-3p
- hsa-miR-20a-3p
- hsa-miR-615-3p
- hsa-miR-518a-3p
- hsa-miR-3666
- hsa-miR-3132
- hsa-miR-19b-2-5p
- hsa-miR-3202
- hsa-miR-1226-3p
- hsa-miR-3150a-3p
- hsa-miR-106a-3p
- hsa-miR-548s
- hsa-miR-222-3p
- hsa-miR-130a-3p
- hsa-miR-192-3p
- hsa-miR-206
- hsa-miR-199a-3p
- hsa-miR-1303
- hsa-miR-4270
- hsa-miR-130b-3p
- hsa-miR-502-3p
- hsa-miR-215-5p
- hsa-miR-520d-3p
- hsa-miR-181a-3p
- hsa-miR-520a-3p
- hsa-miR-106b-3p
- hsa-miR-302c-3p
- hsa-miR-3129-5p
- hsa-miR-26a-1-3p
- hsa-miR-4295
- hsa-miR-17-3p
- hsa-miR-19a-3p
- hsa-miR-520b-3p
- hsa-miR-589-3p
- hsa-miR-4311
- hsa-miR-520c-3p
- hsa-miR-543
- hsa-miR-936
- hsa-miR-519c-3p
- hsa-miR-3175
- hsa-miR-302d-3p
- hsa-miR-3143
- hsa-miR-145-3p
- hsa-miR-630
- hsa-miR-181b-5p
- hsa-miR-493-3p
- hsa-miR-520e-3p
- hsa-miR-1227-3p
- hsa-miR-216a-3p
- hsa-miR-186-3p
- hsa-miR-4262
- hsa-miR-190b-5p
